Organism: Homo sapiens
Source: Enrichr library GWAS Catalog 2025
Set type: genes mapped to variants associated with a trait
Resource: https://www.ebi.ac.uk/gwas

Genes (9):
OSTN, GNA12, POU2AF2, NUAK1, MLLT10, TRIOBP, AMZ1, FOXL1, ARHGAP20

Set: LATERAL VENTRICULAR VOLUME IN NORMAL AGING
